Leber congenital amaurosis
Saccharomyces cerevisiae S288C, Alliance of Genome Resources disease annotations

A retinal disease that is characterized by nystagmus, sluggish or no pupillary responses, and severe vision loss or blindness.

Identifier: DOID:14791
Synonyms: congenital amaurosis of retinal origin; congenital retinal blindness; dysgenesis neuroepithelialis retinae; hereditary epithelial dysplasia of retina; hereditary retinal aplasia; heredoretinopathia congenitalis
Parent terms: is a physical disorder; is a retinal disease; is a Hereditary Eye Diseases
Child terms with annotated genes: Leber congenital amaurosis 9 (2); Leber congenital amaurosis 11 (3); Leber congenital amaurosis 13 (1); Leber congenital amaurosis with early-onset deafness (1); spondyloepiphyseal dysplasia, sensorineural hearing loss, intellectual developmental disorder, and Leber congenital amaurosis (2)
Evidence codes: IEA electronic annotation; IMP mutant phenotype; ISS sequence or structural similarity

Associated genes (2):
- CCT2 (chaperonin-containing T-complex subunit CCT2): implicated, IMP PMID:37644231; ISS based on CCT2 (Hsa) PMID:37644231 | implicated via orthology, IEA based on Cct2 (Mmu)
- ENV9 (Env9p): implicated, IMP PMID:28540421; ISS based on RDH12 (Hsa) PMID:28540421

Further genes annotated to more specific terms (6):
- IMD2 (IMP dehydrogenase IMD2)
- IMD3 (IMP dehydrogenase IMD3)
- IMD4 (IMP dehydrogenase IMD4)
- NMA1 (nicotinamide-nucleotide adenylyltransferase NMA1)
- NMA2 (nicotinamide-nucleotide adenylyltransferase NMA2)
- TUB2 (beta-tubulin)
